Organism: Homo sapiens
Source: Harmonizome
Protein domains predicted for gene products based on sequence similarity to known domain signatures

## Tubulin polyglutamylase TTLL1
Genes: TTLL1

## Sas10/Utp3/C1D
Genes: C1D, NGDN, UTP3

## ESCRT-2 complex, Snf8
Genes: SNF8

## Frizzled-1
Genes: FZD1

## Dickkopf, N-terminal cysteine-rich
Genes: DKK1, DKK2, DKK3, DKK4

## Hepcidin
Genes: HAMP

## Deoxyhypusine hydroxylase
Genes: DOHH

## Inositolphosphorylceramide-B hydroxylase
Genes: FA2H

## Carbonic anhydrase, CA-VI
Genes: CA6

## Podocalyxin
Genes: PODXL

## Radial spoke 3
Genes: RSPH3

## Troponin
Genes: TNNI1, TNNI2, TNNI3, TNNT1, TNNT2, TNNT3

## Isoprenylcysteine carboxyl methyltransferase
Genes: ICMT

## Heparan sulphate 2-O-sulfotransferase
Genes: HS2ST1, UST

## Protein of unknown function DUF2363
Genes: CNOT11

## Rhodopsin
Genes: RHO

## Spindlin-3
Genes: SPIN3

## Protein of unknown function DUF766
Genes: JKAMP

## Apolipoprotein CIII
Genes: APOC3

## Domain of unknown function DUF1785
Genes: AGO1, AGO2, AGO3, AGO4

## Protein of unknown function DUF2217
Genes: MIGA1, MIGA2

## Semaphorin 3E
Genes: SEMA3E

## Centromere protein T
Genes: CENPT

## KIAA1430 homologue
Genes: CFAP97D1, CFAP97

## Histamine H1 receptor
Genes: HRH1

## GPN-loop GTPase 2
Genes: GPN2

## FGF binding 1
Genes: FGFBP1, FGFBP2, FGFBP3

## Probable tubulin polyglutamylase TTLL9
Genes: TTLL9

## Peptidase C65, otubain
Genes: OTUB1, OTUB2

## Protein of unknown function DUF4541
Genes: CFAP90


Collection: InterPro Predicted Protein Domain Annotations
